TBC1D21 (Homo sapiens): relations recorded in MSigDB transcription factor motif sets

TBC1D21 has its expression controlled by ALX1; AR; HOXA4; POU1F1; TCF3; TRAF4; VSX1.